Organism: Mus musculus
Source: miEAA, NPInter mature

microRNAs (11):
- mmu-miR-129-2-3p
- mmu-miR-185-5p
- mmu-miR-193a-3p
- mmu-miR-204-5p
- mmu-miR-24-3p
- mmu-miR-296-5p
- mmu-miR-3473a
- mmu-miR-362-5p
- mmu-miR-582-5p
- mmu-miR-6369
- mmu-miR-882

microRNA set: NONMMUG031092
